Relations of Homo sapiens PROKR1 in MSigDB transcription factor motif sets, through Pathway Commons

PROKR1 has its expression controlled by CBFA2T2; CBFA2T3; RUNX1; RUNX2.